Disease: Ehlers-Danlos syndrome, classic type
Species: Homo sapiens
Database: GenCC gene-disease validity submissions
Identifier: MONDO:0007522

Genes (3):
- COL1A1 (collagen type I alpha 1 chain): supportive (autosomal dominant, Orphanet) PMID:10739762; definitive (autosomal dominant, G2P) PMID:3082886 PMID:9295084
- COL5A1 (collagen type V alpha 1 chain): definitive (autosomal dominant, Ambry Genetics); definitive (autosomal dominant, ClinGen) PMID:2384532 PMID:8923000; strong (autosomal dominant, Genomics England PanelApp); supportive (autosomal dominant, Orphanet) PMID:15580559 PMID:22696272
- COL5A2 (collagen type V alpha 2 chain): definitive (autosomal dominant, ClinGen) PMID:738278 PMID:7704020; supportive (autosomal dominant, Orphanet) PMID:15580559 PMID:22696272
